Gene set: De novo pyrimidine deoxyribonucleotide biosynthesis Homo sapiens P02739
Species: Homo sapiens
Database: Enrichr library Panther 2016
Set type: genes taking part in a curated pathway
Resource: http://www.pantherdb.org/pathway/

Genes (10):
- NME4 (NME/NM23 nucleoside diphosphate kinase 4)
- DTYMK (deoxythymidylate kinase)
- RRM2B (ribonucleotide reductase regulatory TP53 inducible subunit M2B)
- NME2 (NME/NM23 nucleoside diphosphate kinase 2)
- NME3 (NME/NM23 nucleoside diphosphate kinase 3)
- DUT (deoxyuridine triphosphatase)
- NME1 (NME/NM23 nucleoside diphosphate kinase 1)
- RRM1 (ribonucleotide reductase catalytic subunit M1)
- RRM2 (ribonucleotide reductase regulatory subunit M2)
- TYMS (thymidylate synthetase)
